# KIF5C

Organism: Homo sapiens
Source: miEAA, miRTarBase mature

microRNAs (20):
- hsa-miR-183-5p
- hsa-miR-215-5p
- hsa-miR-376a-3p
- hsa-miR-216b-3p
- hsa-miR-4724-3p
- hsa-miR-4789-3p
- hsa-miR-603
- hsa-miR-4672
- hsa-miR-8485
- hsa-miR-3941
- hsa-miR-192-5p
- hsa-miR-485-5p
- hsa-miR-17-5p
- hsa-miR-222-3p
- hsa-miR-362-3p
- hsa-miR-382-5p
- hsa-miR-329-3p
- hsa-miR-610
- hsa-miR-106b-5p
- hsa-miR-466
